Organism: Xenopus laevis
Source: Alliance of Genome Resources disease annotations
Evidence codes: IEA electronic annotation

Associated genes (27):
- ebag9.L (estrogen receptor binding site associated, antigen, 9 L homeolog): marker via orthology, IEA based on EBAG9 (Hsa)
- arid1a.L (AT-rich interaction domain 1A L homeolog): implicated via orthology, IEA based on ARID1A (Hsa)
- jun.S (jun proto-oncogene S homeolog): marker via orthology, IEA based on JUN (Hsa)
- ptges.L (prostaglandin E synthase L homeolog): marker via orthology, IEA based on PTGES (Hsa)
- tp53.L (tumor protein p53 L homeolog): marker via orthology, IEA based on TP53 (Hsa) | implicated via orthology, IEA based on TP53 (Hsa)
- ebag9.S (estrogen receptor binding site associated, antigen, 9 S homeolog): marker via orthology, IEA based on EBAG9 (Hsa)
- axin2l.S (axin 2 like S homeolog): implicated via orthology, IEA based on AXIN2 (Hsa)
- foxo3.S (forkhead box O3 S homeolog): marker via orthology, IEA based on FOXO3 (Hsa)
- tp53.S (tumor protein p53 S homeolog): implicated via orthology, IEA based on TP53 (Hsa) | marker via orthology, IEA based on TP53 (Hsa)
- jun.L (jun proto-oncogene L homeolog): marker via orthology, IEA based on JUN (Hsa)
- ptges.S (prostaglandin E synthase S homeolog): marker via orthology, IEA based on PTGES (Hsa)
- tsg101.S (tumor susceptibility 101 S homeolog): implicated via orthology, IEA based on TSG101 (Hsa)
- pik3r1.S (phosphoinositide-3-kinase regulatory subunit 1 S homeolog): implicated via orthology, IEA based on PIK3R1 (Hsa)
- bet1l.S (Bet1 golgi vesicular membrane trafficking protein like S homeolog): marker via orthology, IEA based on BET1L (Hsa)
- pdcd10.S (programmed cell death 10 S homeolog): marker via orthology, IEA based on PDCD10 (Hsa)
- angpt1.L (angiopoietin 1 L homeolog): marker via orthology, IEA based on ANGPT1 (Hsa)
- axin2l.L (axin 2 like L homeolog): implicated via orthology, IEA based on AXIN2 (Hsa)
- tgfbr3.L (transforming growth factor beta receptor III L homeolog): marker via orthology, IEA based on TGFBR3 (Hsa)
- mapk1.S (mitogen-activated protein kinase 1 S homeolog): implicated via orthology, IEA based on MAPK1 (Hsa)
- arid1a.S (AT-rich interaction domain 1A S homeolog): implicated via orthology, IEA based on ARID1A (Hsa)
- tsg101.L (tumor susceptibility 101 L homeolog): implicated via orthology, IEA based on TSG101 (Hsa)
- pik3r1.L (phosphoinositide-3-kinase regulatory subunit 1 L homeolog): implicated via orthology, IEA based on PIK3R1 (Hsa)
- mapk1.L (mitogen-activated protein kinase 1 L homeolog): implicated via orthology, IEA based on MAPK1 (Hsa)
- tgfbr3.S (transforming growth factor beta receptor III S homeolog): marker via orthology, IEA based on TGFBR3 (Hsa)
- foxo3.L (forkhead box O3 L homeolog): marker via orthology, IEA based on FOXO3 (Hsa)
- angpt1.S (angiopoietin 1 S homeolog): marker via orthology, IEA based on ANGPT1 (Hsa)
- pdcd10.L (programmed cell death 10 L homeolog): marker via orthology, IEA based on PDCD10 (Hsa)

Further genes annotated to more specific terms (1):
- brca2.L (BRCA2, DNA repair associated L homeolog)

Disease: endometrial adenocarcinoma
An endometrial carcinoma that derives from epithelial cells of glandular origin.
Identifier: DOID:2870
Synonyms: adenocarcinoma of endometrium; adenocarcinoma of the endometrium; adenocarcinoma of uterus; EEC; endometrial adenoacanthoma; endometrial endometrioid adenocarcinoma
Parent terms: is a adenocarcinoma; is a Endometrioid Carcinomas
Child terms with annotated genes: endometrial serous adenocarcinoma (1)
